Phenotype: posterior dorsocentral bristle
Species: Drosophila melanogaster
Database: FlyBase phenotype annotations (phenotypic class, or the anatomical structure affected)
Description: Posterior-most of the two dorsocentral bristles.
Identifier: FBbt:00004308
Synonyms: pDC
Parent terms: is a dorsocentral bristle

Genes whose perturbation gives this phenotype (13):
- sv (shaven): sv<de> PMID:10207150
- M(3)96CF (Minute (3) 96CF): M(3)96CF<1> PMID:17246581
- CtBP (C-terminal Binding Protein): CtBP<87De-10> (adult stage, somatic clone, increased number) PMID:18992810; CtBP<03463> (pharate adult stage, increased number) PMID:18992810; CtBP<87De-10> (adult stage, somatic clone) PMID:18992810
- pnr (pannier): pnr<D3> PMID:7916679; pnr<D4> PMID:7916679; pnr<D1> PMID:7916679; 4 more
- dally (division abnormally delayed): dally<06464> PMID:11437449
- wg (wingless): wg<17en40cP1> PMID:8223270; wg<l-17> PMID:8223270; wg<l-12> PMID:8223270
- M(2)58F (Minute (2) 58F): M(2)58F<1> PMID:17246581
- sc (scute): sc<13>
- ac (achaete): ac<1> PMID:18689881; ac<sbm> PMID:16084506; ac<3> PMID:16084506
- Dscam1 (Down syndrome cell adhesion molecule 1): Dscam1<20> (somatic clone) PMID:16678102; Dscam1<21> (somatic clone) PMID:16678102; Dscam1<33> (somatic clone) PMID:16678102
- Pri (Prickly): Pri<1>
- Hsp83 (Heat shock protein 83): Hsp83<9J1> PMID:16183907
- M(3)99E (Minute (3) 99E): M(3)99E<1> PMID:17246581
